Organism: Homo sapiens
Source: Biocyc, Enrichment Map gene sets

Genes (29):
GUK1 ATIC AK2 NME1 ADSL AK1 RRM2B PAICS ADSS1 NME4 GART NME3 AK7 IMPDH2 NME2 GMPS ADSS2 NME7 AK4 AK3 IMPDH1 AK8 NME6 RRM1 PFAS
RRM2 NME5 AK5 PPAT

Pathway: purine nucleotides de novo biosynthesis
Identifier: PWY-841
